Organism: Homo sapiens
Source: DSigDB
Evidence: approved drug, PubChem bioassay activity

Targets (2):
- PTGS2 (prostaglandin-endoperoxide synthase 2): IC50 0.0048 uM
- PTGS1 (prostaglandin-endoperoxide synthase 1): IC50 0.00848 uM

Compound: Bromfenac
